Organism: Homo sapiens
Source: Probes & Drugs

Targets (13):
- ALDH1A1 (aldehyde dehydrogenase 1 family member A1): biochemical pActivity 4.45
- RAB9A (RAB9A, member RAS oncogene family): biochemical pActivity 5.6
- KMT2A (lysine methyltransferase 2A): biochemical pActivity 4.85
- NPC1 (NPC intracellular cholesterol transporter 1): biochemical pActivity 5.69
- MEN1 (menin 1): biochemical pActivity 4.85
- MAPT (microtubule associated protein tau): biochemical pActivity 4.57
- NFO: biochemical pActivity 4.65
- BLM (BLM RecQ like helicase): biochemical pActivity 4.7
- PMP22 (peripheral myelin protein 22): biochemical pActivity 4.87
- SMN1 (survival of motor neuron 1, telomeric): biochemical pActivity 4.95
- LMNA (lamin A/C): biochemical pActivity 4.88
- GMNN (geminin DNA replication inhibitor): biochemical pActivity 4.9
- NPSR1 (neuropeptide S receptor 1): biochemical pActivity 6.3

Compound: SB-366791
